Organism: Mus musculus
Source: CellMarker 2.0
Tissue: Pancreatic islet
Condition: normal

Marker genes (2):
- Cd27 (CD27 antigen): experiment (PMID 31740819)
- Ms4a1 (membrane-spanning 4-domains, subfamily A, member 1): experiment (PMID 31740819)

Cell type: Memory B cell, Pancreatic islet
Cell Ontology: CL:0000787
Papers: Fast, sensitive, and accurate integration of single cell data with Harmony. Nature methods 2019 (PMID 31740819)
